# persistent oronasal membrane

Organism: Mus musculus
Source: Mouse Genome Informatics, Mammalian Phenotype annotations of single-gene genotypes

failure of the oronasal membrane to rupture during development leading to choanal obstruction

Genes whose perturbation gives this phenotype (1):
- Tbx22 (T-box 22): Tbx22<tm1.1Sta>/Tbx22<tm1.1Sta> PMID:19648291; Tbx22<tm1.1Sta>/Y PMID:19648291

Identifier: MP:0030183
Synonyms: persistent bucconasal membrane; persistent bucconasal membrane of Hochstetter; persistent nasobuccal membrane of Hochstetter; persistent oro-nasal membrane
Parent terms: is a abnormal oronasal membrane morphology
